# microtubule nucleation by spindle pole body

Organism: Schizosaccharomyces pombe
Source: Gene Ontology annotations
Aspect: biological process
Evidence codes: IMP mutant phenotype

The 'de novo' formation of a microtubule, mediated by the spindle pole body.

Genes annotated directly (2):
- mzt1 (putative mitotic spindle organizing protein Mzt1): involved in, IMP PMID:23885124; IMP PMID:24006493
- alp14 (microtubule polymerase alp14): involved in, IMP PMID:31618856

Shown not to apply (1):
- dis1 (TOG/XMAP215 microtubule plus end tracking polymerase Dis1): involved in, IMP PMID:31618856

Identifier: GO:0051417
Synonyms: microtubule nucleation by SPB; SPB-mediated microtubule nucleation; spindle pole body-mediated microtubule nucleation
Parent terms: is a microtubule nucleation by microtubule organizing center
